Cebpa
Mus musculus, miEAA, TransmiR Transcription factors precursor

microRNAs (684):
mmu-let-7a-1 mmu-let-7a-2 mmu-let-7d mmu-let-7f-1 mmu-let-7g mmu-let-7j mmu-let-7k mmu-mir-101a mmu-mir-101b mmu-mir-101c mmu-mir-103-1 mmu-mir-103-2 mmu-mir-106b mmu-mir-107 mmu-mir-10b mmu-mir-1191b mmu-mir-1192 mmu-mir-1198 mmu-mir-12178 mmu-mir-12180 mmu-mir-12181 mmu-mir-12182 mmu-mir-12184 mmu-mir-12185 mmu-mir-12189
mmu-mir-12191 mmu-mir-12192 mmu-mir-12194 mmu-mir-12196 mmu-mir-12197 mmu-mir-12198 mmu-mir-122 mmu-mir-12200 mmu-mir-12201 mmu-mir-12202 mmu-mir-12203 mmu-mir-12205 mmu-mir-1224 mmu-mir-122b mmu-mir-125b-2 mmu-mir-126a mmu-mir-128-1 mmu-mir-128-2 mmu-mir-129-1 mmu-mir-1291 mmu-mir-130a mmu-mir-130b mmu-mir-133a-1 mmu-mir-135b mmu-mir-137
mmu-mir-139 mmu-mir-140 mmu-mir-142b mmu-mir-145a mmu-mir-146b mmu-mir-148a mmu-mir-148b mmu-mir-151 mmu-mir-153 mmu-mir-155 mmu-mir-15a mmu-mir-15b mmu-mir-16-1 mmu-mir-16-2 mmu-mir-1668 mmu-mir-17 mmu-mir-181a-1 mmu-mir-181b-1 mmu-mir-181c mmu-mir-181d mmu-mir-182 mmu-mir-183 mmu-mir-1843a mmu-mir-1843b mmu-mir-188
mmu-mir-1892 mmu-mir-1893 mmu-mir-1894 mmu-mir-18a mmu-mir-1902 mmu-mir-1903 mmu-mir-1904 mmu-mir-1906-1 mmu-mir-1907 mmu-mir-190a mmu-mir-191 mmu-mir-192 mmu-mir-1927 mmu-mir-1929 mmu-mir-1930 mmu-mir-1931 mmu-mir-1932 mmu-mir-1933 mmu-mir-1936 mmu-mir-1938 mmu-mir-194-2 mmu-mir-1941 mmu-mir-1942 mmu-mir-1943 mmu-mir-1946a
mmu-mir-1946b mmu-mir-1947 mmu-mir-1948 mmu-mir-1949 mmu-mir-1950 mmu-mir-1951 mmu-mir-1955 mmu-mir-1956 mmu-mir-1958 mmu-mir-1960 mmu-mir-1961 mmu-mir-1962 mmu-mir-1963 mmu-mir-1964 mmu-mir-1967 mmu-mir-1968 mmu-mir-196a-1 mmu-mir-1970b mmu-mir-1970c mmu-mir-1981 mmu-mir-1982 mmu-mir-1983 mmu-mir-199a-1 mmu-mir-199a-2 mmu-mir-199b
mmu-mir-19a mmu-mir-19b-1 mmu-mir-1a-2 mmu-mir-1b mmu-mir-202 mmu-mir-203 mmu-mir-207 mmu-mir-20a mmu-mir-2137 mmu-mir-2139 mmu-mir-214 mmu-mir-219a-1 mmu-mir-21a mmu-mir-21c mmu-mir-22 mmu-mir-221 mmu-mir-222 mmu-mir-223 mmu-mir-23a mmu-mir-23b mmu-mir-24-1 mmu-mir-24-2 mmu-mir-25 mmu-mir-26a-1 mmu-mir-26b
mmu-mir-27a mmu-mir-27b mmu-mir-2861 mmu-mir-28a mmu-mir-28c mmu-mir-290b mmu-mir-292b mmu-mir-297a-2 mmu-mir-297a-3 mmu-mir-297a-4 mmu-mir-297b mmu-mir-297c mmu-mir-29a mmu-mir-29b-1 mmu-mir-29b-2 mmu-mir-29c mmu-mir-301b mmu-mir-3057 mmu-mir-3058 mmu-mir-3060 mmu-mir-3062 mmu-mir-3063 mmu-mir-3064 mmu-mir-3067 mmu-mir-3069
mmu-mir-3071 mmu-mir-3073a mmu-mir-3073b mmu-mir-3074-1 mmu-mir-3074-2 mmu-mir-3075 mmu-mir-3076 mmu-mir-3077 mmu-mir-3079 mmu-mir-3082 mmu-mir-3084-1 mmu-mir-3084-2 mmu-mir-3086 mmu-mir-3088 mmu-mir-3091 mmu-mir-3092 mmu-mir-3093 mmu-mir-3094 mmu-mir-3095 mmu-mir-3097 mmu-mir-3098 mmu-mir-3099 mmu-mir-30a mmu-mir-30c-1 mmu-mir-30d
mmu-mir-30e mmu-mir-31 mmu-mir-3101 mmu-mir-3102 mmu-mir-3103 mmu-mir-3105 mmu-mir-3108 mmu-mir-3109 mmu-mir-3112 mmu-mir-3154 mmu-mir-324 mmu-mir-326 mmu-mir-33 mmu-mir-330 mmu-mir-331 mmu-mir-339 mmu-mir-342 mmu-mir-343 mmu-mir-344-1 mmu-mir-344b mmu-mir-344c mmu-mir-344d-3 mmu-mir-344e mmu-mir-344h-1 mmu-mir-344h-2
mmu-mir-345 mmu-mir-3471-2 mmu-mir-3473c mmu-mir-3473d mmu-mir-3473e mmu-mir-3473f mmu-mir-3473g mmu-mir-34a mmu-mir-350 mmu-mir-3547 mmu-mir-3569 mmu-mir-3572 mmu-mir-3620 mmu-mir-365-2 mmu-mir-374b mmu-mir-378a mmu-mir-3960 mmu-mir-3966 mmu-mir-3968 mmu-mir-3971 mmu-mir-421 mmu-mir-425 mmu-mir-455 mmu-mir-466a mmu-mir-466b-1
mmu-mir-466b-2 mmu-mir-466b-3 mmu-mir-466b-4 mmu-mir-466b-5 mmu-mir-466b-6 mmu-mir-466b-7 mmu-mir-466b-8 mmu-mir-466c-1 mmu-mir-466c-2 mmu-mir-466c-3 mmu-mir-466d mmu-mir-466e mmu-mir-466f-1 mmu-mir-466f-2 mmu-mir-466f-3 mmu-mir-466g mmu-mir-466h mmu-mir-466i mmu-mir-466l mmu-mir-466m mmu-mir-466n mmu-mir-466o mmu-mir-466p mmu-mir-467a-1 mmu-mir-467a-10
mmu-mir-467a-2 mmu-mir-467a-3 mmu-mir-467a-4 mmu-mir-467a-5 mmu-mir-467a-6 mmu-mir-467a-7 mmu-mir-467a-8 mmu-mir-467a-9 mmu-mir-467b mmu-mir-467c mmu-mir-467d mmu-mir-467e mmu-mir-483 mmu-mir-486a mmu-mir-486b mmu-mir-488 mmu-mir-489 mmu-mir-491 mmu-mir-496b mmu-mir-497b mmu-mir-499 mmu-mir-504 mmu-mir-5046 mmu-mir-5098 mmu-mir-5100
mmu-mir-5101 mmu-mir-5103 mmu-mir-5104 mmu-mir-5104b mmu-mir-5107 mmu-mir-511 mmu-mir-5112 mmu-mir-5113 mmu-mir-5114 mmu-mir-5116 mmu-mir-5121 mmu-mir-5122 mmu-mir-5123 mmu-mir-5124a mmu-mir-5125 mmu-mir-5129 mmu-mir-5130 mmu-mir-5131 mmu-mir-5133 mmu-mir-5134 mmu-mir-5135 mmu-mir-5136 mmu-mir-532 mmu-mir-5617 mmu-mir-5618
mmu-mir-5619 mmu-mir-5620 mmu-mir-5622 mmu-mir-5623 mmu-mir-5624 mmu-mir-5627 mmu-mir-574 mmu-mir-582 mmu-mir-592 mmu-mir-615 mmu-mir-6236 mmu-mir-6238 mmu-mir-6344 mmu-mir-6345 mmu-mir-6346 mmu-mir-6347 mmu-mir-6348 mmu-mir-6349 mmu-mir-6351 mmu-mir-6353 mmu-mir-6355 mmu-mir-6356 mmu-mir-6361 mmu-mir-6366 mmu-mir-6367
mmu-mir-6371 mmu-mir-6372 mmu-mir-6376 mmu-mir-6383 mmu-mir-6386 mmu-mir-6387 mmu-mir-6391 mmu-mir-6392 mmu-mir-6394 mmu-mir-6397 mmu-mir-6398 mmu-mir-6399 mmu-mir-6400 mmu-mir-6402 mmu-mir-6407 mmu-mir-6412 mmu-mir-6415 mmu-mir-6417 mmu-mir-6418 mmu-mir-6481 mmu-mir-652 mmu-mir-653 mmu-mir-6537 mmu-mir-6538 mmu-mir-6539
mmu-mir-6541 mmu-mir-6546 mmu-mir-664 mmu-mir-669a-1 mmu-mir-669a-10 mmu-mir-669a-11 mmu-mir-669a-12 mmu-mir-669a-2 mmu-mir-669a-3 mmu-mir-669a-4 mmu-mir-669a-5 mmu-mir-669a-6 mmu-mir-669a-7 mmu-mir-669a-8 mmu-mir-669a-9 mmu-mir-669b mmu-mir-669c mmu-mir-669d mmu-mir-669d-2 mmu-mir-669e mmu-mir-669f mmu-mir-669g mmu-mir-669h mmu-mir-669i mmu-mir-669j
mmu-mir-669k mmu-mir-669l mmu-mir-669m-1 mmu-mir-669m-2 mmu-mir-669o mmu-mir-669p-1 mmu-mir-669p-2 mmu-mir-670 mmu-mir-6715 mmu-mir-680-1 mmu-mir-680-3 mmu-mir-681 mmu-mir-686 mmu-mir-687 mmu-mir-688 mmu-mir-6896 mmu-mir-6897 mmu-mir-6898 mmu-mir-6900 mmu-mir-6902 mmu-mir-6904 mmu-mir-6905 mmu-mir-6907 mmu-mir-6908 mmu-mir-6910
mmu-mir-6911 mmu-mir-6913 mmu-mir-6914 mmu-mir-6915 mmu-mir-6916 mmu-mir-6917 mmu-mir-6919 mmu-mir-692-3 mmu-mir-6921 mmu-mir-6922 mmu-mir-6923 mmu-mir-6924 mmu-mir-6925 mmu-mir-6926 mmu-mir-6928 mmu-mir-6929 mmu-mir-6930 mmu-mir-6931 mmu-mir-6932 mmu-mir-6933 mmu-mir-6935 mmu-mir-6936 mmu-mir-6937 mmu-mir-6938 mmu-mir-6939
mmu-mir-694 mmu-mir-6942 mmu-mir-6943 mmu-mir-6944 mmu-mir-6945 mmu-mir-6946 mmu-mir-6947 mmu-mir-6948 mmu-mir-6949 mmu-mir-695 mmu-mir-6950 mmu-mir-6951 mmu-mir-6952 mmu-mir-6954 mmu-mir-6956 mmu-mir-6957 mmu-mir-6958 mmu-mir-6959 mmu-mir-6960 mmu-mir-6962 mmu-mir-6963 mmu-mir-6964 mmu-mir-6965 mmu-mir-6966 mmu-mir-6967-1
mmu-mir-6967-2 mmu-mir-6969 mmu-mir-697 mmu-mir-6970 mmu-mir-6971 mmu-mir-6972 mmu-mir-6973a mmu-mir-6973b mmu-mir-6974 mmu-mir-6975 mmu-mir-6976 mmu-mir-6977 mmu-mir-6978 mmu-mir-698 mmu-mir-6980 mmu-mir-6981 mmu-mir-6982 mmu-mir-6983 mmu-mir-6984 mmu-mir-6986 mmu-mir-6987 mmu-mir-6988 mmu-mir-6989 mmu-mir-6990 mmu-mir-6991
mmu-mir-6993 mmu-mir-6994 mmu-mir-6995 mmu-mir-6996 mmu-mir-6997 mmu-mir-6998 mmu-mir-6999 mmu-mir-700 mmu-mir-7001 mmu-mir-7002 mmu-mir-7004 mmu-mir-7005 mmu-mir-7006 mmu-mir-7007 mmu-mir-7008 mmu-mir-7009 mmu-mir-701 mmu-mir-7011 mmu-mir-7012 mmu-mir-7013 mmu-mir-7014 mmu-mir-7015 mmu-mir-7016 mmu-mir-7017 mmu-mir-7019
mmu-mir-702 mmu-mir-7020 mmu-mir-7021 mmu-mir-7023 mmu-mir-7024 mmu-mir-7025 mmu-mir-7026 mmu-mir-7027 mmu-mir-7028 mmu-mir-7030 mmu-mir-7031 mmu-mir-7032 mmu-mir-7034 mmu-mir-7035 mmu-mir-7036b mmu-mir-7037 mmu-mir-7038 mmu-mir-7039 mmu-mir-704 mmu-mir-7040 mmu-mir-7042 mmu-mir-7043 mmu-mir-7044 mmu-mir-7045 mmu-mir-7046
mmu-mir-7047 mmu-mir-7048 mmu-mir-7049 mmu-mir-705 mmu-mir-7051 mmu-mir-7052 mmu-mir-7053 mmu-mir-7054 mmu-mir-7057 mmu-mir-7059 mmu-mir-706 mmu-mir-7061 mmu-mir-7063 mmu-mir-7064 mmu-mir-7065 mmu-mir-7066 mmu-mir-7067 mmu-mir-7068 mmu-mir-7069 mmu-mir-707 mmu-mir-7070 mmu-mir-7072 mmu-mir-7073 mmu-mir-7075 mmu-mir-7077
mmu-mir-7078 mmu-mir-7079 mmu-mir-708 mmu-mir-7080 mmu-mir-7081 mmu-mir-7082 mmu-mir-7084 mmu-mir-7085 mmu-mir-7086 mmu-mir-7087 mmu-mir-7088 mmu-mir-7089 mmu-mir-709 mmu-mir-7090 mmu-mir-7091 mmu-mir-7094-1 mmu-mir-7094-2 mmu-mir-710 mmu-mir-7115 mmu-mir-7116 mmu-mir-7117 mmu-mir-7118 mmu-mir-7119 mmu-mir-719 mmu-mir-7212
mmu-mir-7214 mmu-mir-7219 mmu-mir-7220 mmu-mir-7224 mmu-mir-7225 mmu-mir-7226 mmu-mir-7227 mmu-mir-7231 mmu-mir-7233 mmu-mir-7235 mmu-mir-7236 mmu-mir-7237 mmu-mir-7240 mmu-mir-744 mmu-mir-7578 mmu-mir-758 mmu-mir-760 mmu-mir-761 mmu-mir-7646 mmu-mir-7647 mmu-mir-7648 mmu-mir-7650 mmu-mir-7652 mmu-mir-7655 mmu-mir-7656
mmu-mir-7657 mmu-mir-7658 mmu-mir-7659 mmu-mir-7661 mmu-mir-7662 mmu-mir-7664 mmu-mir-7666 mmu-mir-7667 mmu-mir-7670 mmu-mir-7671 mmu-mir-7672 mmu-mir-7674 mmu-mir-7676-1 mmu-mir-7676-2 mmu-mir-7677 mmu-mir-7678 mmu-mir-7679 mmu-mir-7680 mmu-mir-7681 mmu-mir-7683 mmu-mir-7684 mmu-mir-7686 mmu-mir-7687 mmu-mir-7688 mmu-mir-770
mmu-mir-7a-2 mmu-mir-7b mmu-mir-804 mmu-mir-8090 mmu-mir-8092 mmu-mir-8093 mmu-mir-8094 mmu-mir-8095 mmu-mir-8096 mmu-mir-8097 mmu-mir-8098 mmu-mir-8099-1 mmu-mir-8101 mmu-mir-8103 mmu-mir-8105 mmu-mir-8106 mmu-mir-8108 mmu-mir-8109 mmu-mir-8110 mmu-mir-8115 mmu-mir-8116 mmu-mir-8120 mmu-mir-872 mmu-mir-873b mmu-mir-874
mmu-mir-877 mmu-mir-879 mmu-mir-9-1 mmu-mir-92a-1 mmu-mir-93 mmu-mir-935 mmu-mir-96 mmu-mir-9718 mmu-mir-9769
